Organism: Homo sapiens
Source: GenCC gene-disease validity submissions

Genes (1):
- PAX6 (paired box 6): limited (unknown, Labcorp Genetics (formerly Invitae)) PMID:1684639 PMID:7668281; supportive (autosomal dominant, Orphanet) PMID:7668281

Disease: autosomal dominant keratitis
Identifier: MONDO:0007848
